Organism: Homo sapiens
Source: Harmonizome dataset Pathway Commons Protein-Protein Interactions
Set type: interacting protein
Association: protein-protein associations from low-throughput or high-throughput protein-protein interaction data
Measurement: association by data aggregation

Genes (20):
- CBL (Cbl proto-oncogene)
- CDK2 (cyclin dependent kinase 2)
- CRK (CRK proto-oncogene, adaptor protein)
- FBXW4 (F-box and WD repeat domain containing 4)
- GAB2 (GRB2 associated binding protein 2)
- GRB2 (growth factor receptor bound protein 2)
- INPPL1 (inositol polyphosphate phosphatase like 1)
- KLK2 (kallikrein related peptidase 2)
- KLK3 (kallikrein related peptidase 3)
- PIK3CA (phosphatidylinositol-4,5-bisphosphate 3-kinase catalytic subunit alpha)
- PIK3CB (phosphatidylinositol-4,5-bisphosphate 3-kinase catalytic subunit beta)
- PIK3R2 (phosphoinositide-3-kinase regulatory subunit 2)
- PRKCA (protein kinase C alpha)
- PTPN11 (protein tyrosine phosphatase non-receptor type 11)
- SEMG2 (semenogelin 2)
- SHC1 (SHC adaptor protein 1)
- SUMO2 (small ubiquitin like modifier 2)
- TGM1 (transglutaminase 1)
- UBC (ubiquitin C)
- UBQLN4 (ubiquilin 4)

Set: SEMG1
semenogelin I. The protein encoded by this gene is the predominant protein in semen. The encoded secreted protein is involved in the formation of a gel matrix that encases ejaculated spermatozoa. The prostate-specific antigen (PSA) protease processes this protein into smaller peptides, with each possibly having a separate function. The proteolysis process breaks down the gel matrix and allows the spermatozoa to move more freely. The antimicrobial peptide SgI-29 is an antimicrobial peptide with antibacterial activity. [provided by RefSeq, Nov 2014] (NCBI Entrez Gene Database, 6406)
Link: http://www.ncbi.nlm.nih.gov/gene/6406
